# MP_ABNORMAL_CD4_POSITIVE_ALPHA_BETA_MEMORY_T_CELL_MORPHOLOGY

Organism: Mus musculus
Source: MSigDB 2026.2.Mm, Mammalian Phenotype Ontology

any structural anomaly of a CD4-positive, alpha-beta long-lived T cell with the phenotype CD45RO-positive and CD127-positive, or also described as being CD25-negative, CD44-high, and CD122- high

Members (56):
- Ptprc (protein tyrosine phosphatase receptor type C)
- Tg (thyroglobulin)
- Cd44 (CD44 antigen)
- Inpp5d (inositol polyphosphate-5-phosphatase D)
- Lig4 (ligase IV, DNA, ATP-dependent)
- Casp8 (caspase 8)
- Myd88 (myeloid differentiation primary response gene 88)
- Card11 (caspase recruitment domain family, member 11)
- Pi4ka (phosphatidylinositol 4-kinase alpha)
- Trp53bp1 (transformation related protein 53 binding protein 1)
- Lmbr1l (limb region 1 like)
- Stat1 (signal transducer and activator of transcription 1)
- Ctsl (cathepsin L)
- Nckap1l (NCK associated protein 1 like)
- Ikbkb (inhibitor of kappaB kinase beta)
- Zc3h12c (zinc finger CCCH type containing 12C)
- Dock2 (dedicator of cyto-kinesis 2)
- Tnfrsf9 (tumor necrosis factor receptor superfamily, member 9)
- Ebf1 (early B cell factor 1)
- Itk (IL2 inducible T cell kinase)
- Rac2 (Rac family small GTPase 2)
- Sh2b3 (SH2B adaptor protein 3)
- Atm (ataxia telangiectasia mutated)
- Stk4 (serine/threonine kinase 4)
- Nfkb1 (nuclear factor of kappa light polypeptide gene enhancer in B cells 1, p105)
- Bcl3 (B cell leukemia/lymphoma 3)
- Tap2 (transporter 2, ATP-binding cassette, sub-family B (MDR/TAP))
- Dck (deoxycytidine kinase)
- Itgb2 (integrin beta 2)
- Nek8 (NIMA (never in mitosis gene a)-related expressed kinase 8)
- Ptpn6 (protein tyrosine phosphatase, non-receptor type 6)
- Jak3 (Janus kinase 3)
- Prkdc (protein kinase, DNA activated, catalytic polypeptide)
- Tcf12 (transcription factor 12)
- Il2rb (interleukin 2 receptor, beta chain)
- Ctla4 (cytotoxic T-lymphocyte-associated protein 4)
- Rasgrp1 (RAS guanyl releasing protein 1)
- Dock8 (dedicator of cytokinesis 8)
- Ikzf1 (IKAROS family zinc finger 1)
- Pnp (purine-nucleoside phosphorylase)
- Dicer1 (dicer 1, ribonuclease type III)
- Rel (Rel proto-oncogene, NFKB subunit)
- Zap70 (zeta-chain (TCR) associated protein kinase)
- Klhl6 (kelch-like 6)
- Fbxo7 (F-box protein 7)
- Vav1 (vav guanine nucleotide exchange factor 1)
- Lepr (leptin receptor)
- Ppp3cb (protein phosphatase 3, catalytic subunit, beta isoform)
- Fas (Fas cell surface death receptor)
- Themis (thymocyte selection associated)
- Rorc (RAR-related orphan receptor gamma)
- Ptpn22 (protein tyrosine phosphatase, non-receptor type 22 (lymphoid))
- Dclre1c (DNA cross-link repair 1C)
- Tlr7 (toll-like receptor 7)
- Diaph1 (diaphanous related formin 1)
- Xrcc5 (X-ray repair complementing 5)

Exact source: MP:0010834
